Organism: Homo sapiens
Source: miEAA, TransmiR Transcription factors precursor

microRNAs (110):
- hsa-let-7a-3
- hsa-let-7b
- hsa-mir-1-2
- hsa-mir-10396a
- hsa-mir-1197
- hsa-mir-12136
- hsa-mir-1244-1
- hsa-mir-1252
- hsa-mir-1255a
- hsa-mir-1255b-2
- hsa-mir-1278
- hsa-mir-1294
- hsa-mir-1302-10
- hsa-mir-1303
- hsa-mir-134
- hsa-mir-143
- hsa-mir-145
- hsa-mir-150
- hsa-mir-15a
- hsa-mir-182
- hsa-mir-183
- hsa-mir-186
- hsa-mir-1910
- hsa-mir-1914
- hsa-mir-200a
- hsa-mir-200b
- hsa-mir-200c
- hsa-mir-203a
- hsa-mir-206
- hsa-mir-21
- hsa-mir-2278
- hsa-mir-2467
- hsa-mir-299
- hsa-mir-3064
- hsa-mir-31
- hsa-mir-3134
- hsa-mir-3140
- hsa-mir-3157
- hsa-mir-3159
- hsa-mir-3196
- hsa-mir-323a
- hsa-mir-329-1
- hsa-mir-329-2
- hsa-mir-330
- hsa-mir-335
- hsa-mir-3529
- hsa-mir-3614
- hsa-mir-3619
- hsa-mir-3648-2
- hsa-mir-378h
- hsa-mir-379
- hsa-mir-380
- hsa-mir-3922
- hsa-mir-411
- hsa-mir-4256
- hsa-mir-4276
- hsa-mir-429
- hsa-mir-4440
- hsa-mir-4441
- hsa-mir-4453
- hsa-mir-4477a
- hsa-mir-4485
- hsa-mir-4503
- hsa-mir-4645
- hsa-mir-4648
- hsa-mir-4666a
- hsa-mir-4756
- hsa-mir-4757
- hsa-mir-4763
- hsa-mir-4774
- hsa-mir-4784
- hsa-mir-5047
- hsa-mir-5187
- hsa-mir-5191
- hsa-mir-544a
- hsa-mir-548ar
- hsa-mir-5587
- hsa-mir-567
- hsa-mir-5695
- hsa-mir-5700
- hsa-mir-5705
- hsa-mir-584
- hsa-mir-588
- hsa-mir-6076
- hsa-mir-612
- hsa-mir-6124
- hsa-mir-647
- hsa-mir-648
- hsa-mir-6510
- hsa-mir-6529
- hsa-mir-6719
- hsa-mir-6773
- hsa-mir-6797
- hsa-mir-6816
- hsa-mir-6831
- hsa-mir-6844
- hsa-mir-6850
- hsa-mir-6859-3
- hsa-mir-6867
- hsa-mir-6877
- hsa-mir-6883
- hsa-mir-6887
- hsa-mir-6892
- hsa-mir-711
- hsa-mir-758
- hsa-mir-8066
- hsa-mir-8070
- hsa-mir-92b
- hsa-mir-96
- hsa-mir-9898

microRNA set: KLF4
